Disease: gastrointestinal toxicity
Species: Rattus norvegicus
Database: Rat Genome Database disease ontology annotations
Description: This is toxicity that causes injury to the gastrointestinal tract or damages its function. It can be caused by exposure to xenobiotics such as drugs, food additives, alcohol, chlorinated solvents, peroxidized fatty acids, fungal toxins, radioactive isotopes, environmental toxicants, and even some medicinal plants.
Identifier: DOID:9008632
Parent terms: is a gastrointestinal system disease; is a Drug-Related Side Effects and Adverse Reactions
Evidence codes: IEP expression pattern

Genes annotated directly (2):
- Cfd (complement factor D): IEP PMID:12949072
- Hes1 (hes family bHLH transcription factor 1): IEP PMID:12949072
